# Trim24 (tripartite motif-containing 24)

Organism: Mus musculus
Source: TFLink, small- and large-scale evidence

Targets (1):
Stat1
